Phenotype: diakinesis progression during oogenesis variant
Species: Caenorhabditis elegans
Database: WormBase phenotype annotations
Description: Developing oocytes show defects in their entry, progression through or exit from the diakinesis stage compared to control animals. Diakinesis is a cell cycle process comprising the steps by which a cell progresses through the final stage of prophase I in meiosis; the transition to meiotic metaphase I.
Identifier: WBPhenotype:0001948
Parent terms: is a meiotic progression prophase variant
Child terms with annotated genes: diakinesis region organization variant (36)

Genes whose perturbation gives this phenotype (77):
- pod-1 (Coronin-7): (RNAi) WBPaper00038381
- cbd-1 (Chitin-binding domain protein cbd-1): (RNAi) WBPaper00038381
- hmgs-1 (Hydroxymethylglutaryl-CoA synthase): (RNAi) WBPaper00038381
- ggtb-1 (putative geranylgeranyl transferase type-2 subunit beta): (RNAi) WBPaper00038381
- snap-29 (Soluble NSF attachment protein 29): (RNAi) WBPaper00038381
- sec-24.1 (Protein transport protein Sec24C): (RNAi) WBPaper00038381
- sec-12 (WD_REPEATS_REGION domain-containing protein): (RNAi) WBPaper00038381
- rpn-1 (26S proteasome non-ATPase regulatory subunit 2): (RNAi) WBPaper00038381
- ifg-1 (MIF4G domain-containing protein): (RNAi) WBPaper00031847
- rpn-2 (26S proteasome non-ATPase regulatory subunit 1): (RNAi) WBPaper00038381
- slx-1 (Structure-specific endonuclease subunit SLX1 homolog): (RNAi) WBPaper00038381
- vha-19 (V-type proton ATPase subunit S1): (RNAi) WBPaper00038381
- oops-1 (OOcyte Partner of Spe-11 (oops-1)): (RNAi) WBPaper00038381
- pbs-1 (Proteasome subunit beta): (RNAi) WBPaper00038381
- nmt-1 (Glycylpeptide N-tetradecanoyltransferase;putative glycylpeptide N-tetradecanoyltransferase): (RNAi) WBPaper00038381
- vha-8 (V-type proton ATPase subunit E): (RNAi) WBPaper00038381
- stt-3 (Dolichyl-diphosphooligosaccharide--protein glycosyltransferase subunit stt-3): (RNAi) WBPaper00038381
- F21D5.7 (Signal recognition particle 54 kDa protein): (RNAi) WBPaper00038381
- rpn-3 (26S proteasome non-ATPase regulatory subunit 3): (RNAi) WBPaper00038381
- vha-4 (V-type proton ATPase 21 kDa proteolipid subunit c''): (RNAi) WBPaper00038381
- T05H4.11 (DUF4706 domain-containing protein): (RNAi) WBPaper00038381
- vha-10 (putative V-type proton ATPase subunit G): (RNAi) WBPaper00038381
- sar-1 (Small COPII coat GTPase SAR1): (RNAi) WBPaper00038381
- copb-1 (Coatomer subunit beta): (RNAi) WBPaper00038381
- mpk-1 (Mitogen-activated protein kinase mpk-1): (RNAi) WBPaper00031318
- ostd-1 (Dolichyl-diphosphooligosaccharide--protein glycosyltransferase subunit 2): (RNAi) WBPaper00038381
- vha-2 (V-type proton ATPase 16 kDa proteolipid subunit c 3): (RNAi) WBPaper00038381
- vha-13 (V-type proton ATPase catalytic subunit A): (RNAi) WBPaper00038381
- vha-1 (V-type proton ATPase 16 kDa proteolipid subunit c 1): (RNAi) WBPaper00038381
- atp-3 (Oligomycin sensitivity conferral protein): (RNAi) WBPaper00038381
- hal-3 (uncharacterized protein): (allele) WBPaper00057092
- atp-4 (ATP synthase-coupling factor 6, mitochondrial): (RNAi) WBPaper00038381
- kdp-1 (KASH (Klarsicht/ANC-1/Syne Homology) Domain Protein): (RNAi) WBPaper00038381
- lin-3 (EGF-like domain-containing protein;Protein lin-3): (RNAi) WBPaper00038381
- copa-1 (Coatomer subunit alpha): (RNAi) WBPaper00038381
- gck-1 (Germinal center kinase 1;non-specific serine/threonine protein kinase): (RNAi) WBPaper00038381
- nud-1 (Nuclear migration protein nudC): (RNAi) WBPaper00038381
- uba-1 (E1 ubiquitin-activating enzyme): (RNAi) WBPaper00038381
- F59C6.12 (UPF0598 protein F59C6.12): (RNAi) WBPaper00038381
- atp-1 (ATP synthase subunit alpha, mitochondrial): (RNAi) WBPaper00038381
- perm-2 (uncharacterized protein): (RNAi) WBPaper00038381
- fdps-1 (Farnesyl pyrophosphate synthase): (RNAi) WBPaper00038381
- vha-16 (V-type proton ATPase subunit): (RNAi) WBPaper00038381
- pat-3 (Integrin beta pat-3): (RNAi) WBPaper00038381
- spcs-2 (Signal peptidase complex subunit 2): (RNAi) WBPaper00038381
- pat-4 (Integrin-linked protein kinase homolog pat-4): (RNAi) WBPaper00038381
- sec-61.G (Protein transport protein Sec61 subunit gamma): (allele) WB:WBVar00095049
- F29G6.1 (Kazal-like domain-containing protein): (RNAi) WBPaper00038381
- vha-9 (putative V-type proton ATPase subunit F): (RNAi) WBPaper00038381
- rme-2 (EGF-like domain-containing protein): (RNAi) WBPaper00038381
- sec-61.A (Translocon Sec61/SecY plug domain-containing protein): (RNAi) WBPaper00038381
- E03H4.8 (COPA/B second beta-propeller domain-containing protein): (RNAi) WBPaper00038381
- atx-2 (Ataxin-2 homolog;Sm domain-containing protein): (RNAi) WBPaper00038381
- lam-2 (Laminin-like protein lam-2): (RNAi) WBPaper00038381
- pbs-5 (Proteasome subunit pbs-5): (RNAi) WBPaper00038381
- ndub-10 (NADH dehydrogenase): (RNAi) WBPaper00038381
- snap-1 (Alpha-soluble NSF attachment protein;C2H2-type domain-containing protein): (RNAi) WBPaper00038381
- atln-1 (GB1/RHD3-type G domain-containing protein): (RNAi) WBPaper00038381
- wee-1.3 (Membrane-associated tyrosine- and threonine-specific cdc2-inhibitory kinase wee-1.3): (RNAi) WBPaper00038381
- F49C12.12 (DUF1648 domain-containing protein;Ribonuclease kappa): (RNAi) WBPaper00038381
- nsf-1 (Vesicle-fusing ATPase): (RNAi) WBPaper00038381
- orai-1 (Protein orai): (RNAi) WBPaper00038381
- rab-1 (RAB family): (RNAi) WBPaper00038381
- let-711 (CCR4-NOT transcription complex subunit let-711): (RNAi) WBPaper00038381
- gbf-1 (Golgi-specific brefeldin A-resistance guanine nucleotide exchange factor 1 homolog): (RNAi) WBPaper00038381
- syx-4 (Putative syntaxin-4): (RNAi) WBPaper00038381
- ribo-1 (Dolichyl-diphosphooligosaccharide--protein glycosyltransferase subunit 1): (RNAi) WBPaper00038381
- copz-1 (putative coatomer subunit zeta): (RNAi) WBPaper00038381
- pas-6 (Proteasome subunit alpha type-1): (RNAi) WBPaper00038381
- cgh-1 (ATP-dependent RNA helicase cgh-1): (RNAi) WBPaper00038381
- ubq-1 (Ubiquitin-related): (RNAi) WBPaper00038381
- arf-5 (ADP-ribosylation factor): (RNAi) WBPaper00038381
- snr-6 (putative small nuclear ribonucleoprotein E): (RNAi) WBPaper00038381
- act-5 (Actin): (RNAi) WBPaper00038381
- snr-1 (Small nuclear ribonucleoprotein Sm D3): (RNAi) WBPaper00038381
- kin-18 (Serine/threonine-protein kinase SULU): (RNAi) WBPaper00038381
- spcs-3 (Signal peptidase complex subunit 3): (RNAi) WBPaper00038381

Further genes annotated to more specific terms (36):
- cct-7 (T-complex protein 1 subunit eta)
- eef-2 (Elongation factor 2)
- lmn-1 (Lamin-1)
- kin-19 (Casein kinase I isoform alpha)
- egl-45 (Eukaryotic translation initiation factor 3 subunit A)
- cmd-1 (Calmodulin;EF-hand domain-containing protein)
- hmgr-1 (3-hydroxy-3-methylglutaryl coenzyme A reductase)
- arf-1 (ADP-ribosylation factor 1-like 2)
- C05C8.7 (mannose-6-phosphate isomerase)
- szy-4 (Suppressor of ZYg-1)
- rme-8 (J domain-containing protein)
- cct-2 (T-complex protein 1 subunit beta)
- hrpr-1 (RRM domain-containing protein)
- Y57E12AL.6 (uncharacterized protein)
- B0041.9 (ncRNA)
- eif-3.E (Eukaryotic translation initiation factor 3 subunit E)
- atad-3 (ATPase family AAA domain-containing protein 3)
- pars-1 (proline--tRNA ligase)
- kars-1 (Lysine--tRNA ligase)
- rars-1 (putative arginine--tRNA ligase, cytoplasmic)
- copb-2 (putative coatomer subunit beta')
- ned-8 (Ubiquitin-like protein NEDD8)
- eif-3.D (Eukaryotic translation initiation factor 3 subunit D)
- rpc-2 (DNA-directed RNA polymerase subunit beta)
- fib-1 (rRNA 2'-O-methyltransferase fibrillarin)
- eif-1 (SUI1 domain-containing protein)
- gld-2 (Poly(A) RNA polymerase gld-2;polynucleotide adenylyltransferase)
- cct-8 (CCT-theta;T-complex protein 1 subunit theta)
- smgl-1 (Neuroblastoma-amplified sequence)
- csn-2 (COP9 signalosome complex subunit 2)
- rpl-4 (Large ribosomal subunit protein uL4)
- nars-1 (Asparagine--tRNA ligase, cytoplasmic)
- pigb-1 (Mannosyltransferase)
- rike-1 (RING-type domain-containing protein)
- tkr-3 (G-protein coupled receptors family 1 profile domain-containing protein)
- vha-17 (V-type proton ATPase subunit e)
